NFIL3 (nuclear factor, interleukin 3 regulated)
Homo sapiens, ChEA3 tissue library, innate immunity

Content: genes co-expressed with the factor in samples of this tissue

Co-expressed genes (300):
AUH, NET1, MYLIP, LY75, CCL22, LAMP3, BIRC3, YPEL5, ZDHHC18, SPINT2, H6PD, NR4A3, LYPD3, GPR157, NUB1, MAP3K13, MMP25, FSCN1, SULF2, CNOT10, CYTIP, HOMER2, TTYH2, PRRG4, RAB8B,
C17orf58, C3orf18, ETV3, CCL17, CD86, TBC1D13, GADD45A, PPP1R14A, IER5, PALLD, EHHADH, CLIC2, RP11-757O6.6, SLC44A1, LONRF1, KIF2A, SPG11, ZER1, ID2, BCL2L11, ANXA6, CYP4Z1, FNBP1, ARHGEF17, DEPP1,
SLCO5A1, CISH, IL17REL, L3MBTL4, TIAM1, CGN, ADAMTSL4, STK4, TGFA, CASZ1, DENND1B, PRPF38AP2, TOMM34, ZBTB38, KIAA1671, ZBED10P, PPP1R16B, MAP3K6, GLS, ATXN7, MAP3K14, ANO9, EDEM1, AP000351.13, MOCOS,
SCN11A, ANKRD33B, CD83, ARAP2, MST1R, SEMA7A, IL12B, RAB5B, SIAH2, ADAM12, KCNN1, TMCC2, SINHCAF, SPRED2, ADAM19, BATF3, TMEM131, BMAL2, PACS1, KDM4C, STAT5B, KB-1125A3.13, IFFO2, AHR, ST8SIA4,
PITPNM1, LORICRIN, BTG1, CDK2, TRABD2A, KLF6, CYTH1, HSH2D, RHOT1P1, LAD1, KB-1125A3.14, DIPK1A, ZC3H7B, CCDC88B, GUCA2B, SEMG2, SNX18P26, TBC1D4, C5orf67, RP3-339A18.3, PRDM1, TNFRSF11B, KDM2B, AGFG2, WNT5B,
PDCD1LG2, PANX2, ZFAND5, CYP4F35P, CSF2RB, RAB30, USP35, KLF5, FOXD4L1, PLEKHA5, MINK1, WHAMM, FOXO1, DUSP4, ABCA5, AKAP13, NUDT19P3, GPR171, CD1B, IKZF4, CD207, SLC25A25, CREBL2, IGSF8, MAPK11,
FOXJ2, RP11-5P18.10, REL, MAOA, GALNT18, SRGN, HMGN3, HYAL3, NIBAN1, MAP3K1, MYO1G, LINC03040, ZNF620, GPR160, GKN3P, NONOP2, LRRC61, RFTN1, BMAL1, LMBR1L, SF3A1, MTHFR, IL6ST, GUCA1A, MTHFD2,
CTLA4, ITPRIPL2, GP1BA, MCL1, SAMSN1, KDM2A, DCAF6, SIPA1L1, CD1E, RHOF, DAPP1, DYSF, BAZ2A, NAA25, CMTM6, ZBTB46, INSM2, CEP120, KLF11, RAMP1, SMCO2, SUZ12, ANKRD20A5P, AHCYL2, POGLUT1,
CFLAR, GRK3, TRAFD1, MAP2K1, CCNG2, FAM131C, GAB2, NAV1, SIAH1, GOLGA8K, IZUMO4, VDR, TXN, CBR3, PPP1R15B, ALOX15, ALOX15B, CEP350, CD74, RP5-862P8.2, XPO6, DPP9, EOLA2, CABIN1, CGNL1,
MAML1, NTN1, MNT, CTNNA1, GOLGA8H, HPRT1, PRRT3, OTUD1, BIRC2, AKIRIN1, CASP7, CREB5, PTGER4, NDE1, TBC1D22B, EOLA1, MTMR4, RIC1, HPS5, PHLDB3, VAX2, TIFAB, ANKRD13A, IL13RA1, NLRP3,
CSRNP1, GGT5, GRSF1, IGLVIVOR22-1, IL1R1, SEPHS1, SINHCAFP1, KSR1, WIPF1, SESN3, NFKBIZ, CHMP4BP1, CAMK1D, REPIN1, PNRC1, EPB41L2, RHOV, WDR86, EQTN, CSF2RA, JAK1, PKD2, LY75-CD302, NXPH3, MOB3B,
TAMALIN, CLEC16A, ATP11C, RP1-152L7.5, P2RX3, TMCC3, ARHGAP10, INHBA, STK24, CYSLTR2, ACTN4, BDKRB2, USP53, DSE, CERS6, GNA13, CD80, JOSD1, EDARADD, EGLN3, FOXD4, CD274, DUSP22, NR4A2, MAT2B
